# MINK1 human kinase ARCHS4 coexpression

Organism: Homo sapiens
Source: Enrichr library ARCHS4 Kinases Coexp
Set type: genes whose expression correlates most with the named gene across public RNA-seq samples
Resource: http://amp.pharm.mssm.edu/archs4

Genes (299):
ABCA2, ABHD17A, ABR, ACADVL, ACAP3, ACIN1, ADAM15, ADD1, AGAP3, AGPAT3, AKT1, ANAPC2, ANKRD52, ANXA11, AP1B1, APH1A, APP, ARAP1, ARF3, ARFGAP1, ARHGDIA, ARHGEF1, ARHGEF11, ARHGEF18, ARHGEF2,
ATN1, ATP13A1, ATP13A2, ATP1A1, ATXN2L, ATXN7L3, BAG6, BCL2L2, BCL9L, BTBD2, CABIN1, CALCOCO1, CALM3, CAMKK2, CAMTA2, CAPN1, CAPN15, CAPNS1, CARM1, CCAR2, CDC42BPB, CENPB, CEP170B, CHD3, CHMP4B,
CIC, CIZ1, CLASRP, CLCN7, CLPTM1, CLSTN1, CLSTN3, CLUH, CNOT12, CNTNAP1, CPSF1, CPSF7, CSNK1D, CSNK1G2, CTDSP1, CTDSP2, CUL9, DAB2IP, DCTN1, DENND4B, DGKQ, DGKZ, DHX38, DLG4, DNAJB2,
DNAJC5, DNM2, DVL1, EHBP1L1, EML3, ENGASE, EPS8L2, ERF, FAM168B, FAM53B, FBRS, FBRSL1, FBXL19, FLII, FURIN, FZR1, GAA, GAK, GANAB, GBF1, GDI1, GIGYF1, GIT1, GLYR1, GNAI2,
GNB1, GNB2, GRINA, GRK2, GSK3A, HCN2, HDAC10, HIP1R, HNRNPUL1, HNRNPUL2, HNRNPUL2-BSCL2, HTT, IGSF8, ILRUN, INF2, INO80E, INPPL1, INTS1, IQSEC1, IQSEC2, ISY1-RAB43, ITPK1, ITPR3, JADE2, KCNC3,
KDM2A, KDM5C, KHNYN, KIFC2, KLC2, KLF13, KLF16, KMT2B, KMT2D, LAMA5, LASP1, LDB1, LENG8, LMF2, LRP10, LTBP3, LYNX1, LZTS2, MADD, MAFK, MAN2C1, MAP7D1, MARK2, MED15, MGAT4B,
MLLT6, MOGS, MPRIP, MTSS2, MXD4, MYH9, MYO9B, NACC1, NACC2, NCOR2, NDOR1, NDST1, NELFB, NEURL4, NFE2L1, NOP9, NUCB1, NUMA1, OGFR, PACS1, PBX2, PCNX3, PDXK, PFKL, PI4KA,
PIEZO1, PIP5K1C, PITPNM1, PKD1, PKD1P1, PKN1, PLCG1, PLCH2, PLEKHM2, PLXNB2, PNPLA6, POM121, PPARD, PPP1R12C, PPP1R9B, PPP3R1, PPP6R1, PPP6R2, PRKACA, PRKCSH, PRR12, PRRC2A, PRRC2B, PTPA, PTPN23,
PXN, RAB1B, RAB35, RAB5B, RAB5C, RABL6, RAI1, RALGDS, RAPGEF1, REXO1, RHOT2, RIPOR1, RNPEPL1, RP11-1212A22.1, RP11-958N24.1, RPS6KA4, RRBP1, RUSF1, SBF1, SBNO2, SCAF1, SCRIB, SDF4, SEC16A, SENP3,
SEPTIN8, SEPTIN9, SF1, SGSM2, SH2B1, SH3BP1, SH3BP5L, SH3GLB2, SIN3B, SIRPA, SKI, SLC25A23, SLC4A2, SMG5, SNRNP70, SPOCK2, SPTAN1, SRCAP, SREBF1, SREBF2, SRRM2, STAT6, STRN4, SUN2, SUPT5H,
SUPT6H, SYMPK, SYNGAP1, TAF1C, TAOK2, TBC1D9B, TEF, TFE3, TGFB1, TGOLN2, THRA, TLE5, TLN1, TMEM184B, TMEM259, TMEM63A, TMEM63B, TMEM94, TNK2, TNPO2, TNRC18, TOM1L2, TPCN1, TPPP, TRAF7,
TRAPPC10, TSC22D4, TUBGCP6, TYK2, U2AF2, UBTF, ULK1, UPF1, USF2, USP19, WBP2, WDR81, WDTC1, XAB2, ZBTB4, ZBTB7B, ZC3H7B, ZDHHC5, ZDHHC8, ZER1, ZMIZ2, ZNF316, ZNF865, ZSWIM8
